Organism: Rattus norvegicus
Source: Rat Genome Database disease ontology annotations
Evidence codes: ISO sequence orthology

Genes annotated directly (6):
- Alox5 (arachidonate 5-lipoxygenase): ISO PMID:10984370
- Ccl5 (C-C motif chemokine ligand 5): ISO PMID:19996575
- Dnah11 (dynein, axonemal, heavy chain 11): ISO from ClinVar PMID:25741868
- Ltc4s (leukotriene C4 synthase): severity, ISO PMID:16675353
- Slc2a10 (solute carrier family 2 member 10): ISO from ClinVar PMID:17935213
- Tacr1 (tachykinin receptor 1): ISO PMID:8630576

Disease: exercise-induced bronchoconstriction
An intrinsic asthma that is characterized by narrowing of the airways during or shortly after exercise.
Identifier: DOID:0080821
Synonyms: Exercise-Induced Asthma; exercise-induced asthmas; Exercise Induced Bronchospasm; exercise-induced bronchospasms
Parent terms: is a intrinsic asthma
